microRNA set: GLIPR1
Species: Homo sapiens
Database: miEAA, miRTarBase mature

microRNAs (3):
hsa-miR-155-5p hsa-miR-30a-5p hsa-miR-137-3p
